Organism: Homo sapiens
Source: Harmonizome dataset GO Molecular Function Annotations
Set type: molecular function
Association: gene-molecular function associations from curated gene annotations
Measurement: association by literature curation

Genes (9):
UGCG, UGGT2, GYG1, POGLUT1, UGGT1, GYS2, GYG2, ALG5, GYS1

Gene list: udp-glucosyltransferase activity
Catalysis of the transfer of a glucosyl group from UDP-glucose to an acceptor molecule. (Gene Ontology, GO_0035251)
Link: http://amigo.geneontology.org/amigo/term/GO:0035251
